Transcription factor: ZNF8 (zinc finger protein 8)
Species: Homo sapiens
Database: ChEA3 tissue library, all tissues
Content: genes co-expressed with the factor in samples of this tissue

Co-expressed genes (300):
ZBTB8B, CA5A, SLC35E3, ZNF793, RPS6KA5, RP5-1000K24.2, MCF2L2, C15orf40, MPV17L, FAM221A, TSLIG3C, ZBTB8A, AP4S1, RP11-307A17.2, ZNF556, ZNF506, ZNF445, HELB, CYSLTR1, GTF2IRD2, ADAMTSL3, C2orf81, TRIM73, C4orf36, PEX26,
ZNF70, CDKL5, SHISA9, WTIP, ZKSCAN3, SAG, CCDC122, ZNF891, ZNF26, HERC2P8, ZNF850, METTL21A, KPNA5, HINFP, HERC2P5, ZBTB25, ZNF431, CHST12, SLC25A16, ZNF726, RP11-111M22.2, OPRD1, RILPL1, OPA3, ZNF587,
L2HGDH, RPAP2, MORN3, TCF23, GEMIN6, HCAR1, CTD-2521M24.4, GABPB2, ASB3, C5AR2, NPFFR1, CATSPERG, AGO3, BCAS4, USP8, OPHN1, PCDHA4, ZNF383, ZNF713, TMEM192, USHBP1, SLC9A4, NEDD4, WDPCP, FTO,
ORC4, INTU, TMEM212, ZNF519, LRCH3, XPNPEP3, C2orf92, PGBD4, ZNF527, RPP14, FAM241A, DISP2, CRX, SPINK9, ZNF382, CFAP97D1, OLA1P3, SCLY, ZNF814, POLR2J3, AC156455.2, GATD1, HNRNPA1P54, CCDC125, ZNF774,
METTL2B, PCDHA9, TMEM266, SPRYD4, AC073065.3, ZNF674, PKD1L2, KIAA1328, NOL9, LINC02210, RP11-15G8.1, LRRC57, TSPAN10, TMEM213, DAND5, TRIM72, DAPK2, FBXO48, ZNF785, ZNF347, RP11-153M7.3, MPLKIP, ZNF283, TAF8, TBC1D8B,
CSPG4P12, CRPPA, NCMAP, MIPOL1, FRK, RAD51D, SCAND2P, CCDC30, SFT2D2, PDE6A, MBD5, AP1M1, ZNF273, UBXN2A, CMB9-22P13.1, CYB5R5, P2RX5-TAX1BP3, ASPA, PAAF1, SLC27A5, ZBTB20, GPALPP1, RP11-586D19.1, RP11-566K19.12, RP11-10O17.1,
FAM228B, SBF2, ZNF100, NMNAT1, TTC7B, ODF2L, RP11-2I17.1, ATP1A4, TCEANC2, GSTO2, TMEM45A, DMAC2L, SPIRE2, FRMPD1, ACBD7, KLHL33, RNFT2, ZNF101, MANSC1, TOGARAM2, GOSR1, MORC4, CLN5, MGC2752, CCNB3P1,
CNKSR3, KCNG4, ZDHHC24, ZC3H11D, ADGRD2, AC074019.2, RDH13, MDM4, HEMK1, ATP6V0A2, DOCK8-AS1, YIPF4, AL354828.2, CFAP54, CFAP92, PCDHB1, ZNF264, ACOT11, MYLK3, RP11-286N22.8, YWHAQP5, LHFPL5, CRYBB2P1, MRPS17P1, SENP7,
PDZD7, CLN3, EFCAB11, ZNF665, ABCC9, C2CD3, FBXL20, OR7E94P, PDE4C, NEK5, CCL16, CFAP69, RP11-402K9.1, PCDHGA8, OR7D2, ATXN3, CCDC150, CYP27C1, TCAF2, ZNF99, GNRHR2, PDE12, ZNF320, KCNMB1, RASEF,
NOPCHAP1, SRGAP3, NDUFV3, MAPKAPK5, ZNF788P, ZNF829, C9orf85, SLC60A2, ASTN2, PCDHB13, ZNF714, CACNA1D, CNR2, TCTN1, SMAD2, GLB1L3, SFXN2, CEACAM22P, AC110926.4, SULT1B1, LRRC36, TLCD2, RSPH3, SEC14L6, PTGR2,
CDH7, FAM227A, HTN1, ZFP14, RP11-648O15.1, LRTOMT, NRDE2, FBXO27, SPC25, MMS22L, ZNF791, FCF1, PCSK7, RP11-229P13.2, FSIP2, PXMP4, XRCC2, DLEU1, AC111200.2, IZUMO2, TMEM116, CTC-281F24.3, CROCCP3, BLOC1S6, TMEM182,
RP11-252A24.2, AFMID, RP11-551L14.4, INO80C, ABCA9, KIR3DX1, SPATA6L, RP11-153I24.5, OLA1P2, KCNE4, ORAI2, KCNV1, RP11-339B9.1, AC009967.3, ZNF670-ZNF695, LRIG2, AP006285.1, AP006285.2, IRGQ, KAT7, TRMT10B, ZNF554, ARHGAP28, MGAT4C, MTRFR
